Set: Methylmalonic acidemia
Species: Homo sapiens
Database: Enrichr library Rare Diseases GeneRIF ARCHS4 Predictions
Set type: genes associated with a disease
Resource: https://www.ncbi.nlm.nih.gov/gene/about-generif

Genes (200):
ADH4, SARDH, FGA, BAAT, SERPINA4, SLC13A5, MST1, SULT1A1, DNASE1, SLC26A1, QPRT, SCLY, F2, RDH16, ESRRAP2, EIF3M, TF, SERPIND1, PON1, AKR1B10P1, ITIH3, TFR2, GPR19, HNF1A, CDT1,
PROC, SERPINA10, HYPK, SLC22A1, UGT1A4, MBL2, RGN, COMMD4, TDO2, F11, HTR6, PLG, AFM, UGT2B7, KNG1, PRODH2, ITIH1, APOA2, CYP2D6, HPX, ANG, ADH6, PLSCR4, GLYATL1, CCNB1IP1,
DHODH, CYB5A, AFMID, UNKL, SHMT1, ASGR2, HPN, HRG, ABCC6, HNF4A, CPN2, CYP2C8, F7, MLXIPL, SLC38A3, PFN1P3, DPYS, PPARA, CPB2, ANGPTL3, ALDH4A1, C9, LDHD, CFHR2, MTND4P20,
AKR1C4, C6, UGT2B10, ASGR1, KLB, CYP4A11, FGL1, MDH2, APOM, YIF1B, MPST, INHBC, HSD17B6, CYP8B1, CEP43, RP3-395C13.1, CFHR3, SLCO1B1, AGFG2, ARID3A, RBM22P2, ADI1, ABC7-481722F1.1, IVD, APOH,
PLGLB2, FMO5, F13B, SERPINA5, SLC27A5, ECHDC2, ST3GAL2, CYP2C9, FTCD, RAD17P1, MAT1A, APOC4-APOC2, ASPSCR1, SERPINF2, CYP4A22, ITIH4, HP, C4A, AGXT, ORM2, PLCXD1, ACSM5, TMEM120B, SERPINA11, FGG,
SPRYD4, RP5-966M1.6, C8B, ATP5F1A, ACSM2A, ACY1, GAMT, ABCG8, SEC16B, GDPGP1, APOF, C4BPA, UGT2B4, D2HGDH, TFAP4, UGT1A1, CFHR1, GCKR, FGB, SFXN2, DHRS4, ABCG5, A1BG, ITIH2, DECR2,
APOA5, VTN, DCXR, SLC22A7, RP11-10O17.1, S100A5, GJB1, CFHR4, CCDC32, HYAL1, PIPOX, ARG1, SERPINA7, CAPZA2, AGMAT, EHHADH, ORM1, G6PC1, ZNF670-ZNF695, ACSM2B, PUS1, F9, CMBL, CFHR5, BHMT2,
SPATA4, ABCB4, C8A, LPIN3, SLC2A2, SERPINC1, PCSK6, HAO1, AGT, C2, MCFD2, ABCB11, LRRC70, ETFB, CYP2E1, OCM, SULT2A1, ALB, A1CF, AMBP, PAH, C4BPB, AMDHD1, HPR, N4BP2L1
